GO term: peripheral nervous system development
Species: Gallus gallus
Database: Gene Ontology annotations
Description: The process whose specific outcome is the progression of the peripheral nervous system over time, from its formation to the mature structure. The peripheral nervous system is one of the two major divisions of the nervous system. Nerves in the PNS connect the central nervous system (CNS) with sensory organs, other organs, muscles, blood vessels and glands.
Identifier: GO:0007422
Parent terms: is a system development; is a animal gross anatomical part developmental process; part of nervous system development
Child terms with annotated genes: Schwann cell differentiation (15); postganglionic parasympathetic fiber development (1); peripheral nervous system neuron differentiation (4)
Aspect: biological process
Evidence codes: IBA biological aspect of ancestor; IEA electronic annotation

Genes annotated directly (1):
- ALDH3A2 (aldehyde dehydrogenase 3 family member A2): involved in, IEA

Genes annotated directly: involved in, IBA (6):
LOC421419, A0A8V0ZUU8, SOX10, ADGRB2, SOX8, NRG1

Further genes annotated to more specific terms (19):
A0A8V0YVX2 ADGRG6 ARHGEF10 CNTNAP1 ERBB2 ERBB3 GDNF GRB2 HRAS ISL1 MAP2K1 MAPK3 MPP5 MYOC NDRG1 NTRK2 POU4F1 RAF1 SIRT2
